PCSK4 (Homo sapiens): relations recorded in curated interaction databases

PCSK4 interacts with ABCF1 (IntAct/BioGRID) [PMID 30021884]; ASPH (IntAct/BioGRID) [PMID 32296183]; HTT (IntAct) [PMID 32814053]; IGF2 (BioGRID/HPRD) [PMID 16040806].
PCSK4 is in a complex with CCNC (CORUM) [PMID 9710619]; CDK8 (CORUM) [PMID 9710619]; DRAP1 (CORUM) [PMID 9710619]; GTF2B (CORUM) [PMID 9710619]; GTF2E1 (CORUM) [PMID 9710619]; GTF2F1 (CORUM) [PMID 9710619]; GTF2H1 (CORUM) [PMID 9710619]; MED21 (CORUM) [PMID 9710619]; POLR2A (CORUM) [PMID 9710619]; SMARCA2 (CORUM) [PMID 9710619]; SMARCB1 (CORUM) [PMID 9710619]; SMARCC1 (CORUM) [PMID 9710619]; SMARCC2 (CORUM) [PMID 9710619]; SMARCD1 (CORUM) [PMID 9710619]; TBP (CORUM) [PMID 9710619].